Organism: Homo sapiens
Source: miEAA, MNDR precursor

microRNAs (11):
- hsa-mir-10a
- hsa-mir-125a
- hsa-mir-126
- hsa-mir-150
- hsa-mir-155
- hsa-mir-15a
- hsa-mir-15b
- hsa-mir-16-1
- hsa-mir-17
- hsa-mir-20a
- hsa-mir-433

microRNA set: Myeloproliferative neoplasm
